Organism: Homo sapiens
Source: Enrichr library Enrichr Users Contributed Lists 2020
Set type: gene lists contributed by users
Resource: https://maayanlab.cloud/Enrichr

Genes (1159):
TRIM2, NUGGC, CORIN, FAXC, TMEM38A, KLK5, LGR6, RIPK4, ARHGEF5, DOCK7, DYNC1I1, RBM46, RNF43, IGHV1-58, PSG4, CKMT1B, ITGA2, OR7C1, UTS2R, ANO1, IGLL1, TMEM170B, GNAL, BHLHE41, ATL1,
TRB, SPAG17, DEF6, CCDC88B, IL17B, ADH1B, IGKV1D-8, CACNA1I, CTLA4, CPNE4, SLFN11, ITGA11, CNTNAP4, HSD11B1, ENPP5, CD200, MUC5B, IGKV2D-26, CXADR, PTN, SGSM2, KIF1A, TRPS1, SCUBE2, CSRP1,
TSPEAR, B3GNT3, KCNH8, FYN, PFKP, CHP1, IGKV2-40, AK5, COL23A1, IGHV6-1, ZBTB7C, ZNF750, CNRIP1, KRT6A, CDHR4, COL16A1, PTPN14, IGHV3-64D, SIGLEC14, FCRL2, SLC12A2, DERL1, PYGB, TRIM67, HOXA11,
TREM2, CD79A, VSNL1, CGNL1, ARK2C, LTK, BRINP1, TNS4, PCDHB13, LMTK3, DMRT2, ANKRD7, IGKV3D-15, STX19, POLN, IGFBP7, RASSF6, FLVCR2, ITGA4, PIP5KL1, AMPD1, STON2, CXCR4, CD3E, ALDH1A1,
ANXA6, IGHV3-30-3, TNFRSF11A, GCLC, PAPSS1, LRRC41, JSRP1, LRRC2, TTLL4, ARHGAP15, MMP20, APBA2, METAP1, HOXC13, IGHV3-13, MMP7, IGHV1OR15-9, PRR16, NAP1L5, DDR1, SOSTDC1, SCNN1A, STARD4, KLK7, EDN3,
WWC1, SEMA7A, MRGPRX2, KLF5, KLK10, FCGR3A, SYCP1, PSG8, TNNI2, HHIP, EPB41L1, SLC2A12, PSG6, GPR15, KRABD3, DNALI1, TNFRSF19, CLDN23, FOXL2, DNAH2, PSG1, PIK3R1, SEMA4A, KRT86, LTBP2,
MMD, ATP6V0A4, KLRC1, GLDC, SRCIN1, TMEM144, PTGDS, PSTPIP2, IGHV1-38-4, IGHV3-23, EPHB1, LDHC, LZTS1, AVPR1A, SLC1A1, SLC47A2, SEPHS1, DAPP1, PLXDC2, CECR2, STRBP, TNFSF15, KCNJ3, PRSS30P, NEURL3,
KCNMB4, SOX9, SFRP1, DCBLD2, PDGFD, ZNF536, SDK2, TMEM237, ZNF667, CYB5R2, A1BG, CCL28, THBD, CLIC6, GABRA2, MYOC, IGKV3D-11, NDRG4, OR7A17, GATA3, IGHV1-24, OPRD1, MICB, PLEKHS1, EHD3,
KLK8, HECW1, PDE4A, AP3B2, PPIP5K1, RUNDC3B, REEP6, STARD13, DOCK6, ACSF2, GAS6, LMO3, PTPRK, PAWR, PDE7A, PALLD, EVA1A, PRKCI, OR7C2, KRT6C, MEIS2, LY9, SLFN13, LHFPL2, ZNF541,
MARCKSL1, RIPK3, SLC5A1, NEUROG2, MIA, CBS, SLC22A12, IGHD, EPHA10, NKD1, HOXD1, DLK2, HAP1, CACNA2D3, UBE2R2, ESRRG, FAM167A, PRSS8, DTNB, MAP3K10, ZNF136, TRPV6, RASAL1, SAA1, CLDN16,
MMEL1, TENM2, TMEM176B, IRF6, GALNT13, KRT6B, CHRM1, RANBP2, IGHV3-20, IGSF3, IGHV1-2, KIAA1217, DDX43, ADAMTSL4, IGFBP5, ATP13A4, BAALC, CHRAC1, TMCO4, NCAM1, SCN8A, GNB5, SLCO1A2, GFRA3, FCRLA,
SYT12, IGKV4-1, MMP17, PCSK6, RXFP2, TBC1D4, SCG5, WLS, IGKV3-15, HOGA1, SLC25A48, ST6GAL2, SLC47A1, SACK1A, CGN, RARB, PSG7, TRIM9, CDKN1C, FAT1, PAX8, UNC119, SH3YL1, CARD11, HAS3,
TMEM61, RHOV, STAT2, SETD3, SOX10, HMGCS2, ART3, PMAIP1, CTSG, NCK2, SEMA4D, PRSS50, TRAF3IP3, ATP8A2, FAM171A2, ANXA8, RASSF10, UBAC2, XKR4, FAT2, IGHM, REN, RBBP9, CUX1, IRX2,
CD164L2, SAA4, SPESP1, MDH1B, TP63, DHRS7, GNG7, SCNN1G, RGS9, IGLC3, PTPRT, GPRIN2, FGF18, IGKV3D-20, UGT2B4, SRGAP2, IGKV2-30, RAI1, CSRP2, CAPN13, ZNF648, STARD10, ALX1, KLC3, PROM1,
PLCH1, SUCO, TEX26, GADL1, FADS1, IGF2BP2, RNF157, HDC, TPD52L1, GREM2, TDRD12, SAMD5, MIMS2, HOXC10, FAM228A, SIGLEC10, CCL5, LMTK1, SNX7, DRC12, IFI35, LRRC4C, DOK7, CHD3, MUC15,
B3GNT7, CXCL2, CALML3, CD6, UAP1L1, CEACAM5, BARX2, NPC1, FZD7, IKZF3, CYP4F2, ALX4, ULBP2, HOXB6, LTBP4, HAGH, SYNM, NRTN, ROR2, KLHDC7B, DSC2, ITPKA, BLMH, LGALS3BP, HSD17B14,
ATP2A3, EGF, NALCN, ZMAT4, ATAD3C, EIF2B2, TESC, SLAMF6, IGKV2-29, BTBD6, CTIF, FGFR3, HSH2D, GPR68, C1QTNF7, PLXNB1, TNK1, PHACTR1, PTPRU, CLEC4F, SRD5A2, PDE10A, STXBP6, RBM47, IGHA2,
PROCR, PLXDC1, SPATA33, KRT7, PODNL1, KCNK2, CTSC, KBTBD12, S100A14, FCGR3B, FAM151A, CD2, CPE, CORO6, SGCZ, NRXN3, LRRC31, RETN, ALDH1L1, NPY2R, SV2B, PDLIM4, CLSTN1, COMP, DCHS2,
TRIP10, AARD, SYT6, CELSR3, TMEM213, DRD2, MPV17L, PLXNA1, PDE1C, IFFO2, ACAT1, WFDC2, AK1, TSPYL4, PRPH2, KRT80, NDRG2, ULBP3, PAX1, WDR91, CLEC1A, PDGFA, IGHV3-30-5, TTYH1, CXCL6,
PIGR, CDC42BPG, CD8A, TNFSF12, SPATA18, IGHV3-64, CKMT1A, CLDN8, ATAD3B, RGS11, FER1L4, ACP5, WDR86, POU2F2, IGKV2D-30, ATP1B1, MAPK11, CES1P1, GLB1L2, EXTL1, PNOC, TMCC2, PSG9, MAPKAP1, OOEP,
NIPAL2, MDGA1, SLC4A11, NME4, TPRG1, GABRP, DIO2, IGKV2-28, PARP8, KLHL21, MYOZ3, SEMA5A, COBL, KCNS1, ASTN1, ACTN1, FBXO2, CEACAM1, DRC11, FLRT3, ERN1, GSDMC, DSC3, STRA6, NPM2,
LY75-CD302, NFXL1, RIMS4, PAPPA2, IGHV3OR16-8, SREBF1, B4GALNT3, IGHV1-18, SLC38A3, CCL19, EMID1, CXCL1, PPP1R36, ARL3, ADTRP, MMP3, KLHL5, SYT8, CXCL17, KLRC4, GFI1, ALDH3B1, EPHA3, IL17RD, TFDP3,
IGHV1-69-2, INTU, KLF14, FHAD1, MUC16, PARM1, RGS22, RWDD2B, ATP6V1B1, FAM169A, PMP2, IGHV2-26, IGHV1-46, CYP3A5, CARTPT, PAPSS2, ABCB4, VAX2, IGLC6, TMC4, HSD17B13, EPS8L1, SFT2D2, SNX10, IGHV3-74,
ATP13A5, C1QL3, PKIG, IGSF10, IGKV1OR2-108, IRX3, CYFIP2, TRIM7, FOXF1, GPBAR1, SNTG2, IGKV1-8, RNF207, KRT5, MUC6, KCNMB1, ST14, OXTR, KCNH2, LRP4, FBLN7, CNN2, FAM162B, SCGB3A1, IGKV2D-28,
NCALD, CEP19, FBXO32, PSG3, CELF5, BAD, HMGN1, ADH1A, IGHV3-9, TMEM139, NFASC, TLE4, OLFM4, PANX2, ZNRF1, ACADL, LAMB3, NPTN, TFF3, ACY3, RABEPK, OAZ2, FOXI2, ENTPD2, CXCL5,
MS4A7, ANTXRL, IGHA1, SPHKAP, GPAT2, KCTD1, COPRS, NOS1AP, BCL11A, GPR12, KCNS3, GAMT, RSPO1, KCNA2, DPT, ERCC2, ELF5, RPRML, ACOT11, PCSK2, CMTM7, FZD1, HNF4G, APOD, HOXC8,
SALL1, IGHG3, EXPH5, UGT2B17, SLC2A13, FUT9, CES1, ISM1, PLD4, MRPS6, IGKV1D-33, IGHV3-43, TIPE3, PIWIL2, UGT2B11, KCNA3, SIGLEC16, CRISPLD1, SERPINB5, PRSS16, KRT81, NOS2, EPHB3, RNF186, ANGPTL1,
UNC13D, IGLV4-3, PID1, ARL4C, MCOLN3, PCDHB8, CLCA4, CP, RNASE3, HHAT, TDRP, SLC6A11, PRKG1, BHLHA15, CALML5, CADM2, CNNM1, ETV3L, COL7A1, MZB1, ADORA1, TNFRSF17, VWA1, FRZB, IGHV1-3,
MYOT, DERL3, DMRTA1, CD93, IGHV1-8, HTRA1, DST, SH3BP2, RASGEF1A, BCHE, ESAM, SELP, CD3D, TRIM29, GREB1L, TRIM17, LUM, EDAR, PLA2R1, EIF3D, PCDH20, HSD17B2, HPS5, SMYD1, FGF1,
LRP1B, SLC7A10, B3GALT5, PLAG1, SFXN2, CXCR6, IGHV3-30, FGF10, SYNDIG1, ANXA8L1, FOLR1, ITPR2, PIK3C2G, UBXN10, WNK2, IGHV3-53, PKD1L1, SEMA4B, CRABP1, GBF1, KIF5C, MRAP2, PLA1A, SLC4A3, DAG1,
EPPK1, BCL2L11, ZNF561, TMEM156, LAMA3, FAM110C, IGKV2D-29, ARHGDIG, CYP4F11, GSTO2, CDKN2D, EVL, SLC2A9, RASL10A, PPP1R14C, IRX1, SVOPL, ROPN1B, LRRC3, DBNDD1, PRSS12, IGHV1OR21-1, PINLYP, SLCO1C1, UGT2B28,
AURKC, ZMAT3, IL7R, KIT, PALM3, IGKV3-20, SUSD4, IP6K3, ACSM3, IGHV3OR16-10, HS3ST4, ZNF670, SLC39A6, TP53, SAMD14, SLC35F3, IGHG4, ADH1C, HELLS, PHF21B, TMPRSS3, CD180, LRRC34, DPYS, LTF,
HRNR, PDZRN4, COL2A1, CDK18, ADRA1A, MAL, AMER2, MEI1, PANK1, VWC2, CADPS, ECSCR, OTX1, RORB, TSPAN5, KCNC3, DPY19L2, IGKV1-33, PTH2R, SLC12A8, AIG1, KCNH3, MCIDAS, IGHV3-21, KRT15,
GGA2, ST8SIA1, NLRP7, BBOX1, RBBP8, DLG4, IRF4, ADA, ATL2, MCCC2, RASAL3, NAV2, IGKV6D-41, UGT2B10, MDK, RUNX1, AQP5, CHSY3, CYP26B1, GALNT3, DPY19L2P1, IFNE, SNX30, GPR25, LRRN2,
ADAM28, LAD1, SYT13, FCRL5, TP73, HABP4, TPD52, EMCN, PTPRN2, LYPD6B, NTF4, NNAT, UST, SMOC2, EYA2, SYT5, RABL3, KCNG1, CYP4F12, CDCA7L, ZNF562, B3GAT1, RPL3, GNG8, CDH20,
ADD2, NRN1, TJP1, SHISA3, TCF7, MICA, IGKV3-7, MYLK, RYR2, HAS2, PCDH17, PLEKHB1, IL34, RUNX2, ATAD3A, IGKV2D-40, PPM1N, PADI2, IGKV3OR2-268, TIGD2, AFAP1L1, FMN2, UGT8, IGHG1, SIX2,
ZBP1, TGFBI, TNIK, PMM1, PLEKHH2, IGKV5-2, SCPEP1, PDZK1IP1, NCF2, SHANK2, CTH, UGT2B15, ABCC3, HOPX, CD3G, OCLN, TAGAP, COL17A1, LRAT, ENOX1, RGMA, IL16, UGT2B7, MRGPRE, SLITRK5,
NUP210, HPGD, GINS3, SLC34A2, MRGPRX3, CUX2, TFDP1, PIGX, SLC5A7, ETV1, ZNF385B, NKAIN1, FAM3D, ESYT3, GRIA4, CD96, PPP2R3A, TNFRSF13B, IGHV3-33, RAB36, TRBC1, IGHV3-11, IGHV1-69D, MS4A14, CITED4,
SAA2, CHMP4C, GALNT15, HIF3A, PZP, LCN2, IRS1, ALDH7A1, APBA1, NETO2, ST8SIA2, IGKV3-11, IL17D, COL4A3, COX4I2, GYPB, BEND4, DPY19L2P2, CTNNAL1, SLC28A3, RNASE2, SLC35F1, PPP1R26, QTMAN, AMIGO2,
PPP1R11, IGKV2-24, ITGB8, ARMC2, PAK1, IGHV3OR16-17, LAMC2, RNF130, PTPRZ1, PLEK2, PRSS21, PRKCZ, KLK6, CD68, ATP1A2, AGRN, CRB2, CDH3, COMMD7, TFAP2C, IGLC2, GRP, CCDC8, ROPN1, OVCH2,
IGLC7, IRF8, IGKV3D-7, B4GALNT4, LAMA2, SYCP2, CD27, FRMD6, MCTP1, SYCP2L, GLRX5, EFNB3, SCML4, FBXO6, COCH, IGLV4-60, CHST9, PCDH9, SYNJ2, TRPV4, MST1R, FBXO16, CYP26A1, ASAH1, PCDHGA11,
IFNLR1, CEACAM7, IGHG2, DSG3, IGKV1-27, TMEM123, PRDM8, CTNNA3, HPSE, ALOXE3, HIVEP3, VAMP5, CCNO, PROK1, IGKV1-12, KATNAL2, ADAMTSL1, OBSCN, SLC7A7, GRIA2, IGHV1-69, NETO1, NEURL1B, NKX2-8, IGLL5,
RUNX3, MYH14, TUBB4A, BCL6B, PLCH2, CADM3, TNFSF12-TNFSF13, BIRC3, TGFA, GGT7, ZNF266, EPCAM, ITGB4, FHL2, PAFAH1B2, GYPA, MIF4GD, TRIM46, VDR, INSRR, MARVELD2, XPC, HOXD9, PIK3CD, IGLV4-69,
CDKN2A, SND1, EFNA5, JDP2, FCRL3, EFEMP1, IGHV1-45, ITGB6, CXCL3, IGKV2D-24, POU2AF1, CXCL14, CCM2, CR2, EBF2, IGHV3-73, ZNF124, SCN2A, C4BPA, ICAM5, SLC27A6, OR7A10, SCRG1, ARHGAP19, THEMIS,
OSBPL3, FERMT1, MPZ, SIGLEC5, IGKV1D-43, TRBC2, SLC13A2, C1QL1, ANKRD65, BRSK1, SACK1B, GM2A, IGHV3-66, CLN8, CARD9, NLRP2, SDC1, CRABP2, TMEFF2, STAC2, TANK, GYPE, BCL7A, SERTM1, LY75,
CCDC69, SPTBN2, ADAMTS3, PPP1R13L, IGHV1OR15-1, BSN, SIGLEC11, STAC, KRT17, ULBP1, MYH13, DAB2IP, GCNT2, CD79B, CEACAM6, RGS1, SFN, KCNIP3, NPAS3, ETV5, CTNNB1, LRRC7, LAMA1, MTMR4, FCHO1,
NMT1, KCNN4, CEP112, KAZN, RAB11FIP1, EHF, CYTL1, ANKRD40, SLAMF7

Gene list: Meta-analysis of autosomal sex DE genes across GTEx tissues.
